Gene set: Dentinogenesis Imperfecta
Species: Homo sapiens
Database: Harmonizome dataset DisGeNET Gene-Disease Associations
Description: OMIM mapping confirmed by DO. [SN]. (Human Disease Ontology, DOID_4154)
Link: https://www.disgenet.org/browser/0/1/0/C0011436
Set type: disease
Association: gene-disease associations curated from genetic association studies
Measurement: genetic association by data aggregation from genome-wide association and other genetic association studies

Genes (35):
AKR1C2, AMELY, MMP9, PRPF38B, ENAM, TNNC1, IFNG, ALB, DMP1, WDR72, BMP2, DSPP, COL1A1, BMP1, SLC6A5, SERPINH1, PPIB, ZNF469, COL1A2, DLX3, GC, FKBP10, SEC24D, TNC, NET1,
SLC6A2, GDF2, KLK4, TRIP11, SPP1, MMP20, TSPAN1, CXCL10, DMTF1, DSG1
